Organism: Homo sapiens
Source: DisGeNET, curated associations
Class: Disease or Syndrome

Associated genes (45):
- APOE (apolipoprotein E): score 0.30; CTD; 1 papers
- BCHE (butyrylcholinesterase): score 0.30; CTD; 1 papers
- CASP1 (caspase 1): score 0.30; CTD; 1 papers
- CBLB (Cbl proto-oncogene B): score 0.30; CTD; 1 papers
- CD6 (CD6 molecule): score 0.30; CTD; 2 papers
- CD40 (CD40 molecule): score 0.30; CTD; 1 papers
- CD58 (CD58 molecule): score 0.30; CTD; 2 papers
- CNR1 (cannabinoid receptor 1): score 0.30; CTD; 1 papers
- GC (GC vitamin D binding protein): score 0.30; CTD; 1 papers
- HLA-DPB1 (major histocompatibility complex, class II, DP beta 1): score 0.30; CTD; 1 papers
- HLA-DQB1 (major histocompatibility complex, class II, DQ beta 1): score 0.30; CTD; 0 papers
- HLA-DRA (major histocompatibility complex, class II, DR alpha): score 0.30; CTD; 1 papers
- HLA-DRB1 (major histocompatibility complex, class II, DR beta 1): score 0.30; CTD; 1 papers
- ICAM1 (intercellular adhesion molecule 1): score 0.30; CTD; 1 papers
- IRF8 (interferon regulatory factor 8): score 0.30; CTD; 1 papers
- IFNB1 (interferon beta 1): score 0.30; CTD; 5 papers
- IFNG (interferon gamma): score 0.30; CTD; 1 papers
- RBPJ (recombination signal binding protein for immunoglobulin kappa J region): score 0.30; CTD; 1 papers
- IL1B (interleukin 1 beta): score 0.30; CTD; 2 papers
- IL1RN (interleukin 1 receptor antagonist): score 0.30; CTD; 1 papers
- IL2RA (interleukin 2 receptor subunit alpha): score 0.30; CTD; 4 papers
- IL7 (interleukin 7): score 0.30; CTD; 1 papers
- IL7R (interleukin 7 receptor): score 0.30; CTD; 4 papers
- IL10 (interleukin 10): score 0.30; CTD; 1 papers
- IL12A (interleukin 12A): score 0.30; CTD; 1 papers
- IL17A (interleukin 17A): score 0.30; CTD; 1 papers
- KCNJ10 (potassium inwardly rectifying channel subfamily J member 10): score 0.30; CTD; 1 papers
- MCAM (melanoma cell adhesion molecule): score 0.30; CTD; 1 papers
- CLDN11 (claudin 11): score 0.30; CTD; 1 papers
- P2RX7 (purinergic receptor P2X 7): score 0.30; CTD; 1 papers
- PDCD1 (programmed cell death 1): score 0.30; CTD; 0 papers
- POMC (proopiomelanocortin): score 0.30; CTD; 2 papers
- NECTIN2 (nectin cell adhesion molecule 2): score 0.30; CTD; 1 papers
- SELE (selectin E): score 0.30; CTD; 1 papers
- SLC11A1 (solute carrier family 11 member 1): score 0.30; CTD; 1 papers
- STAT4 (signal transducer and activator of transcription 4): score 0.30; CTD; 1 papers
- TNFAIP3 (TNF alpha induced protein 3): score 0.30; CTD; 1 papers
- TNFRSF1A (TNF receptor superfamily member 1A): score 0.30; CTD; 2 papers
- TYK2 (tyrosine kinase 2): score 0.30; CTD; 1 papers
- VCAM1 (vascular cell adhesion molecule 1): score 0.30; CTD; 1 papers
- VDR (vitamin D receptor): score 0.30; CTD; 1 papers
- TNFSF14 (TNF superfamily member 14): score 0.30; CTD; 1 papers
- KIF1B (kinesin family member 1B): score 0.30; CTD; 1 papers
- CLEC16A (C-type lectin domain containing 16A): score 0.30; CTD; 2 papers
- NLRP3 (NLR family pyrin domain containing 3): score 0.30; CTD; 1 papers

Disease: Multiple Sclerosis, Acute Fulminating
UMLS: C0751324
